PENK (Homo sapiens): relations recorded in curated interaction databases

PENK interacts with ANAPC1 (IntAct/BioGRID) [PMID 26186194, 28514442, 33961781]; ANAPC16 (BioGRID) [PMID 26186194, 33961781]; ANAPC4 (IntAct/BioGRID) [PMID 26186194, 28514442, 33961781]; ANAPC5 (IntAct/BioGRID) [PMID 26186194, 28514442, 33961781]; ATF2 (BIND) [PMID 15546613]; CDC23 (IntAct/BioGRID) [PMID 26186194, 28514442, 33961781]; CDC26 (IntAct/BioGRID) [PMID 26186194, 28514442, 33961781]; CDC27 (IntAct/BioGRID) [PMID 26186194, 28514442, 33961781]; CHUK (BIND) [PMID 15808510]; CTNNB1 (BIND) [PMID 15592430]; E2F1 (BIND) [PMID 11799067, 15706352]; E2F2 (BIND) [PMID 15706352]; E2F3 (BIND) [PMID 15706352]; E2F4 (BIND) [PMID 11799067, 15525513, 15706352, 15782160]; ERBB2 (BIND) [PMID 15380516]; ESR1 (BIND) [PMID 15808510]; FAM20C (IntAct) [PMID 22582013]; FUBP1 (BIND) [PMID 15502847]; H4C1 (BIND) [PMID 15765097]; H4C11 (BIND) [PMID 15765097]; H4C12 (BIND) [PMID 15765097]; H4C13 (BIND) [PMID 15765097]; H4C14 (BIND) [PMID 15765097]; H4C15 (BIND) [PMID 15765097]; H4C16 (BIND) [PMID 15765097].
PENK interacts with H4C2 (BIND) [PMID 15765097]; H4C3 (BIND) [PMID 15765097]; H4C4 (BIND) [PMID 15765097]; H4C5 (BIND) [PMID 15765097]; H4C6 (BIND) [PMID 15765097]; H4C8 (BIND) [PMID 15765097]; H4C9 (BIND) [PMID 15765097]; HDAC1 (BIND) [PMID 15674334]; IFI35 (BIND) [PMID 15380516]; JUN (BIND) [PMID 15546613]; MYC (BIND) [PMID 12808131, 15856024]; NCOA3 (BIND) [PMID 15808510]; NFATC2 (BIND) [PMID 15897878]; ORC2 (BIND) [PMID 15910003]; PDYN (BioGRID) [PMID 26186194, 33961781]; POLR2A (BIND) [PMID 15808510, 15899964]; PRKCD (BIND) [PMID 12805378]; RARA (BIND) [PMID 12805378]; RBL2 (BIND) [PMID 15525513]; REST (BIND) [PMID 15035981]; SMARCA4 (BIND) [PMID 15035981]; SMARCC2 (BIND) [PMID 15035981]; SP1 (BIND) [PMID 15674334]; TAF1 (BIND) [PMID 15899964]; TCF7L2 (BIND) [PMID 16007074].
PENK interacts with TP53 (BIND) [PMID 14623878, 15607964, 15674334]; XRCC5 (BIND) [PMID 15910003]; ZBTB17 (BIND) [PMID 15856024]; ZNF236 (BIND) [PMID 15897878].